# creb

Organism: Homo sapiens
Source: Harmonizome dataset GeneRIF Biological Term Annotations
Set type: biological term
Association: gene-biological term associations from literature-supported statements describing functions of genes
Measurement: association by literature curation

Genes (224):
GNA12 EP300 AKT1 FOXO4 ERBB2 POU2F1 NFYA CITED1 CRH ASAH1 SERPINE1 ADCY1 CREBBP STAT3 MIF PKD1 BMAL1 HSPA1A FSCN1 ZNF268 EGR3 MMP2 MIR23A UCA1 AHR
CDX2 BDNF TIRAP PRKD3 BRS3 VRK1 PRKCA HDAC1 HIPK2 G6PD HTT VEGFA MIR34B PRKCD FCGR2A PRKACA FOS AR SLC9A1 EGFR MYC STAT5A YAP1 DYRK1B PRKCE
TAF5L LEP ATF2 CCKBR TJP1 PTAFR MCL1 STK11 FFAR1 MEF2A BRCA1 GRIA1 H3C7 TOX3 AKT2 TLR2 SLC5A5 FHL5 TNFRSF1A UXT NFKB1 NR1I2 GRPR CYP11A1 CYP19A1
CCN1 GREM1 MEIS1 USF2 CREB1 RPS6KA5 IL22 EPO VIP IL10 TPT1 SLC2A3 PTGER2 ZCCHC12 MMP9 IL17A PPP2CA HGF IL6 TNF MUC5AC HIF1A MAPK1 GSK3A PER1
PPP2R1A HERPUD1 PRKAR2B IFNG SRC FGFR1 CIDEC FTO DYRK3 TGM2 JUN MAPT TFAP2A GAST ZFHX3 PELI3 EGR1 HNF1A IL4 HRAS BAK1 SRF DUSP22 NMNAT2 ALOX15
TP53 GSK3B RAF1 CCL22 TPPP RCAN1 HDAC8 RPS6KA4 NRF1 CARTPT SLAMF1 CEBPB PSEN1 SOX3 CXCL8 NCOA2 PPP1R1B TGFB1 BCL2 CDK1 MAPK14 ITPR2 ARRB2 CTNNB1 PIK3CA
KMT2A CRTC3 WNT5A ITPR1 SIK1 SLC39A4 ATP1B1 LDHC REST MIR9-2 TLR4 FOXO3 CLEC10A MAPK3 ATM PCK1 ICAM3 HPSE ADORA3 CREB3L4 ETS1 CRTC2 PSENEN CMTM2 PPARG
MAP3K1 NCOR1 CGA SOX9 FGF2 SOX4 ELF1 FOXP3 NDC80 STAR PLA2G4A TIGAR ARMCX1 CCND1 GNAS HLA-G THBS1 SLC15A1 CHGA MMP13 ZBTB1 PTGS2 RPS6KA3 TRPC7 CAPN1
SP1 PTGER1 CD59 CREM AGTR1 CRTC1 MDM2 RPS6KA2 MIR373 NAGS CREB3L3 NONO CXCL12 AREG ATF4 SKIL ST8SIA1 MAPKAPK3 CLOCK GABRA1 CD2AP CCND2 BIRC3 SUMO1
